# dorsal appendage

Organism: Drosophila melanogaster
Source: FlyBase phenotype annotations (phenotypic class, or the anatomical structure affected)

Paired appendage of the eggshell, located on the anterior-dorsal side of the egg, just posterior to the operculum. Functions as a respiratory structure. The dorsal appendages are formed during the final stages of oogenesis, when dorsal appendage forming follicle cells form paired tubular structures and secrete chorion proteins into the tube lumens to create the dorsal appendages. During eggshell maturation the dorsal appendage forming cells slough off, revealing the chorionic dorsal appendages inside.

Genes whose perturbation gives this phenotype (228):
- spoon (spoonbill): spoon<1> (maternal effect) PMID:15188438; spoon<1> (maternal effect) PMID:17492752; spoon<1> (germline clone, maternal effect) PMID:17492752
- S: S<218> (maternal effect, somatic clone) PMID:11782411
- qin: qin<e03728> PMID:22099305
- kay: kay<2> (maternal effect, somatic clone) PMID:11472834; kay<S135103> (maternal effect, somatic clone) PMID:11472834
- Pcyt1 (Phosphocholine cytidylyltransferase 1): Pcyt1<124> (maternal effect) PMID:14597574
- Lam: Lam<04643> (germline clone) PMID:11533666; Lam<02459> (germline clone) PMID:11533666; Lam<a7> (germline clone) PMID:11533666; 3 more
- rhi: rhi<1-S6> PMID:11729157; rhi<2-sL15> PMID:11729157; rhi<1> PMID:11729157; 3 more
- Mef2: Mef2<65> PMID:10518546; Mef2<424> PMID:10518546
- Ras85D (Ras oncogene at 85D): Ras85D<ix12a> PMID:9814706; Ras85D<e2F> PMID:10075855; Ras85D<e1B> PMID:8978043; 4 more
- IKKepsilon: IKKε<alice> (germline clone) PMID:16540511; IKKε<1> (germline clone) PMID:16540511
- prg: prg<3> (maternal effect) PMID:28011160
- Cf2: Cf2<s.hs> (non-rescuable maternal effect) PMID:11389437; Cf2<s.hs> PMID:8647437; Cf2<a.hs> PMID:8647437
- Ets97D: Ets97D<tne-4.14> PMID:8234259
- aos (argos): aos<Δ7> (somatic clone) PMID:9814706; aos<hs.PSa> PMID:10570469
- mael (maelstrom): mael<r20> PMID:9409682; mael<sat> (germline clone, maternal effect) PMID:24531791
- l(1)14P11: l(1)14P11<1> (germline clone) PMID:2499512
- qkr58E-3: qkr58E-3<minus> PMID:12563030
- sve (sverdrup): sve<unspecified> (germline clone) PMID:12874138
- Smr: Smr<G0060> (maternal effect, somatic clone) PMID:23213409
- Dsor1: Dsor1<ts1> PMID:7958887; Dsor1<F72S> PMID:36706752
- emc: emc<as.hs> PMID:16026970; emc<hs.PP> PMID:16026970
- Snoo: Snoo<174> PMID:17507396
- fs(1)A273: fs(1)A273<12-4350>
- l(1)10Bc: l(1)10Bc<12> (germline clone) PMID:2499512
- fs(1)de5: fs(1)de5<a> PMID:2503424
- Hrb27C: Hrb27C<rF680> (germline clone) PMID:15056611; Hrb27C<k02814> (germline clone) PMID:15056611
- fbl: fbl<1> (maternal effect)
- tefu: tefu<atm-6> (germline clone, maternal effect) PMID:15296750
- sqh: sqh<A21.Tag:FLAG> (germline clone) PMID:9927594; sqh<hs.PE> PMID:8625837
- hfp: hfp<9> PMID:11879639
- CSN5 (COP9 signalosome subunit 5): CSN5<L4032> (germline clone) PMID:12397113; CSN5<N> (germline clone) PMID:12737805
- Brca2: Brca2<KO> PMID:30207912; Brca2<KO> PMID:18266476
- stil: stil<3> PMID:8754283; stil<1> PMID:8754283; stil<2> PMID:8754283
- Upf1: Upf1<13D> PMID:21317294; Upf1<26A> (germline clone) PMID:21317294
- ovo: ovo<D3> PMID:9510543; ovo<D3> PMID:2116356; ovo<D2> PMID:2116356
- brk: brk<Δ3RCM> (somatic clone) PMID:24086079; brk<M68> (maternal effect, somatic clone) PMID:17507396; brk<CA54> (somatic clone) PMID:16707253; 5 more
- pnut: pnut<02502> PMID:11606538
- fs(1)ne9: fs(1)ne9<a> PMID:2499437
- fs(1)ne13: fs(1)ne13<a> PMID:2503424
- rho (rhomboid): rho<a.hs> PMID:9814706; rho<6> (maternal effect, somatic clone) PMID:19641013; rho<7M43> (maternal effect, somatic clone) PMID:19641013; 1 more
- l(1)5P4: l(1)5P4<1> (germline clone) PMID:2499512
- Khc: Khc<27> (germline clone) PMID:12477386; Khc<27> (germline clone) PMID:12225672; Khc<77> (germline clone, maternal effect) PMID:21307100; 4 more
- lqfR: lqfR<D66> (maternal effect) PMID:22043285
- palla: palla<1> PMID:7896133
- Egfr: Egfr<unspecified> (non-rescuable maternal effect) PMID:11389437; Egfr<t1> PMID:9814706; Egfr<t1> PMID:12900463; 13 more
- Pi4KIIIalpha: Pi4KIIIα<Δ123> (germline clone) PMID:24413170
- chic: chic<07886> PMID:7555728; chic<01320> PMID:17492752; chic<01320> (maternal effect) PMID:8681792
- l(1)10P4: l(1)10P4<1> (germline clone) PMID:2499512
- Ppcs: Ppcs<1> (maternal effect) PMID:18759961; Ppcs<1> (maternal effect)
- sty: sty<Δ5> (maternal effect, somatic clone) PMID:19641015; sty<Δ5> (maternal effect, somatic clone) PMID:19641013; sty<Δ5> PMID:10457022
- Sec61beta: Sec61β<k16004> PMID:11606538; Sec61β<k03316> PMID:11606538; Sec61β<k17010b> PMID:11606538; 2 more
- toc: toc<P> (germline clone) PMID:9362455; toc<P> PMID:9362455
- brn: brn<fs.107> (cold sensitive) PMID:1483386; brn<l.6P6> PMID:8812107; brn<fs.107> PMID:8812107
- fs(1)de17 (female sterile (1) defective eggs 17): fs(1)de17<a> PMID:2499437; fs(1)de17<a> PMID:2503424
- gl(2L)179-26: gl(2L)179-26<2L-179-26> (germline clone, maternal effect)
- Fas3: Fas3<E25> (maternal effect) PMID:15652711
- 3R-259-18: 3R-259-18<3R-259-18> (germline clone, non-rescuable maternal effect); 3R-259-18<3R-259-18> (germline clone, maternal effect) PMID:15166158
- sqd: sqd<1> PMID:7684991; sqd<1> PMID:10197986; sqd<K12> (maternal effect) PMID:7925025; 1 more
- fng: fng<a.hs> (heat sensitive) PMID:11034906; fng<13> (maternal effect, somatic clone) PMID:11034906
- Hel25E: Hel25E<3> (germline clone) PMID:9215899
- mask: mask<10.22> (somatic clone) PMID:11782402
- Eip78C: Eip78C<unspecified> PMID:10318923; Eip78C<B.hs> PMID:10318923
- l(1)6PP7: l(1)6PP7<1> (germline clone) PMID:2499512
- spin: spin<E14.1> (germline clone) PMID:15998804
- 3L-215-13: 3L-215-13<3L-215-13> (germline clone, non-rescuable maternal effect); 3L-215-13<3L-215-13> (germline clone, maternal effect) PMID:15166158
- mgg: mgg<8C> PMID:1551578; mgg<3X> PMID:1551578
- fcl: fcl<G26> (germline clone) PMID:1551578; fcl<1C> (germline clone) PMID:1551578
- spn-B: spn-B<BU> PMID:9732269; spn-B<2> PMID:9732269; spn-B<unspecified> PMID:12663536; 4 more
- fs(1)de3: fs(1)de3<a> PMID:2503424
- CycE: CycE<01672> PMID:8843202
- fs(1)242: fs(1)242<242> PMID:11156616
- lncRNA:flam: piRNA:flam<BG02658> PMID:17277359
- BicD: BicD<H4> PMID:10655224; BicD<r> PMID:8951073; BicD<R26> PMID:8951073
- Jra: Jra<IA109> (maternal effect, somatic clone) PMID:11543614
- BicC: BicC<AA4> PMID:7538070; BicC<3> PMID:1783295; BicC<QL53> PMID:7538070; 4 more
- Shark (SH2 ankyrin repeat kinase): Shark<1> (somatic clone) PMID:14602681; Shark<2> (somatic clone) PMID:14602681
- tsu: tsu<7> PMID:11691839
- csw: csw<lf> (maternal effect) PMID:11014820
- l(1)12P3: l(1)12P3<1> (germline clone) PMID:2499512
- 18w: 18w<Δ72> (somatic clone) PMID:16607637; 18w<Δ21> (somatic clone) PMID:16607637; 18w<Δ76> (somatic clone) PMID:16607637
- dec: dec<29> PMID:12648483; dec<26>; dec<24>; 15 more
- cup: cup<1> PMID:17492752
- kek1: kek1<RA5> PMID:10102272; kek1<RM2> PMID:10102272
- fs(1)de2: fs(1)de2<a> PMID:2503424; fs(1)de2<b> PMID:2503424
- Ge-1: Ge-1<Δ5> (germline clone) PMID:21655181
- Hcf: Hcf<HR1> PMID:22174740
- cic: cic<ΔC2.Tag:HA> PMID:17255944; cic<08482>; cic<08482> PMID:7555728
- Rok: Rok<2> (germline clone) PMID:16887114; Rok<1> (germline clone) PMID:16887114
- sog: sog<U2> (maternal effect, somatic clone) PMID:10903186; sog<U2> (ectopic) PMID:15857915; sog<U2> PMID:15857915
- X-158-33: X-158-33<X-158-33> (germline clone, non-rescuable maternal effect); X-158-33<X-158-33> (germline clone, non-rescuable maternal effect) PMID:15166158
- fs(1)de4: fs(1)de4<a> PMID:2503424
- ed: ed<F72> (somatic clone) PMID:16854971
- fs(1)ne2: fs(1)ne2<b> PMID:2503424; fs(1)ne2<a> PMID:2503424
- Ddx1: Ddx1<AX> PMID:26433063
- baz: baz<X-82> (germline clone, maternal effect) PMID:20152826; baz<358-12> (germline clone, maternal effect) PMID:20430751
- RasGAP1: RasGAP1<mip-w+> PMID:8306893; RasGAP1<B2> PMID:8306893
- fs(1)de14: fs(1)de14<a> PMID:2503424
- fs(1)K10: fs(1)K10<1> PMID:9409680; fs(1)K10<1> PMID:9362456; fs(1)K10<13> PMID:8518190; 10 more
- Cbl: Cbl<F165> (maternal effect, somatic clone) PMID:11051547
- Gprk2 (G protein-coupled receptor kinase 2): Gprk2<06936> PMID:11319866; Gprk2<06936> PMID:12535651; Gprk2<06936> PMID:9217001; 1 more
- fs(1)de10: fs(1)de10<a> PMID:2503424; fs(1)de10<a> PMID:2499437
- fs(1)de1: fs(1)de1<f> PMID:2503424; fs(1)de1<a> PMID:2503424; fs(1)de1<d> PMID:2503424; 4 more
- Fs(2)1: Fs(2)1<1> PMID:3135684; Fs(2)1<1> PMID:2503422
- pds5: pds5<1> (germline clone) PMID:17507684
- fs(1)Yb: fs(1)Yb<M104-3> PMID:7635286; fs(1)Yb<M104-1> PMID:7635286
- glo (glorund): glo<162x> (germline clone) PMID:19013444
- D: D<87> (germline clone) PMID:16894603
- Fs(2)Etr: Fs(2)Etr<1> PMID:2503422
- Mcm6: Mcm6<K1214> (maternal effect) PMID:11854416
- Shc: Shc<BG> (maternal effect) PMID:10882065
- bop: bop<2L-261-5> (germline clone, maternal effect); bop<2L-370-1> (germline clone, maternal effect)
- mor: mor<2> (germline clone) PMID:9256357; mor<1> (germline clone) PMID:9256357
- fs(1)56: fs(1)56<56> PMID:11156616
- bwk: bwk<unspecified> PMID:14602681
- sqz: sqz<02102> PMID:9549054; sqz<02102> (germline clone) PMID:8978055
- l(1)PB7: l(1)PB7<1> (germline clone) PMID:2499512
- juv (juvenile): juv<10B> PMID:1551578; juv<14C> PMID:1551578; juv<G17> PMID:1551578; 3 more
- kug: kug<58D> PMID:19906848
- egh: egh<62d18> (germline clone) PMID:9012507; egh<3> (germline clone) PMID:9012507; egh<25> (germline clone) PMID:9012507; 3 more
- crc: crc<MI02300-GFSTF.1> (maternal effect) PMID:34919148
- N: N<l1N-ts1> PMID:10742112; N<l1N-ts1> PMID:11034906; N<l1N-ts1> PMID:1451667; 1 more
- grk: grk<+t9> PMID:7956825; grk<2E12> PMID:12591598; grk<3> PMID:9814706; 21 more
- spir: spir<6> (maternal effect) PMID:2514120; spir<5> (maternal effect) PMID:2514120; spir<1> (maternal effect) PMID:2514120
- okr: okr<unspecified> PMID:18266476; okr<AA> PMID:17327271; okr<AB> PMID:9732269; 1 more
- spn-A: spn-A<155-52> (germline clone) PMID:14592983; spn-A<1>; spn-A<unspecified> PMID:18266476; 1 more
- daed: daed<Δ2> (maternal effect) PMID:31123065
- fs(1)ne10: fs(1)ne10<a> PMID:2503424
- Dp: Dp<49Fk-1> (germline clone) PMID:10887081; Dp<a2> (germline clone) PMID:10887081
- mirr: mirr<e48> PMID:10742112; mirr<hs.PM> PMID:10742112; mirr<6D1> PMID:10742112; 4 more
- fs(3)83Ba: fs(3)83Ba<A33.1M3> PMID:2517254
- ado: adolescent<9B> (germline clone) PMID:1551578; adolescent<4P1> (germline clone) PMID:1551578; adolescent<3B> (germline clone) PMID:1551578; 1 more
- asun (asunder): asun<d93> (maternal effect) PMID:24333177
- usp: usp<3> (germline clone, maternal effect) PMID:6479445
- mago: mago<1> PMID:9210377; mago<1> PMID:9272960
- otu (ovarian tumor): otu<9> (ectopic) PMID:15056611; otu<7> (ectopic) PMID:15056611; otu<11> PMID:11879639
- rasp: rasp<13P10> (germline clone, maternal effect) PMID:24531791; rasp<13P13> (germline clone, maternal effect) PMID:24531791; rasp<11R5> (germline clone, maternal effect) PMID:24531791; 2 more
- bcd: bcd<CRISPR> PMID:38167241
- cni: cni<1> (ectopic) PMID:10648242; cni<1> (maternal effect) PMID:7540118; cni<CF5> PMID:7540118; 3 more
- loco: loco<371> PMID:11731228; loco<a.96a.5A.hs> PMID:11731228
- orb: orb<F343> (maternal effect) PMID:7925025; orb<mel> (maternal effect) PMID:7925025
- mid (midline): mid<F27-2> PMID:23972992; mid<F27-1> PMID:23972992; mid<F27-2> (somatic clone) PMID:23972992; 1 more
- Orc1: Orc1<hs.PA> PMID:10228158
- fs(1)ne4: fs(1)ne4<a> PMID:2499437; fs(1)ne4<a> PMID:2503424
- hep: hep<r75> (maternal effect, somatic clone) PMID:11543614; hep<1> PMID:11543614
- Dad: Dad<j1E4> PMID:15857915; Dad<j1E4> (ectopic) PMID:15857915
- Myb: Myb<MH107> (somatic clone) PMID:12490953
- Fs(3)Apc: Fs(3)Apc<1> (maternal effect) PMID:9486793
- noi: noi<2> PMID:9528755; noi<22> PMID:9528755; noi<1> PMID:9528755
- Raf: Raf<F22.hs> PMID:11389437; Raf<F22.hs> (maternal effect, heat sensitive) PMID:7926754; Raf<LE78> (maternal effect, somatic clone) PMID:12050143
- qua: qua<1> PMID:17492752; qua<9> PMID:7555728; qua<8-1028> PMID:4363796; 5 more
- puc: puc<A251.1F3> (maternal effect, somatic clone) PMID:11311164
- Sumo: Sumo<04493> (germline clone) PMID:19529778
- Cul3: Cul3<06430> (germline clone, maternal effect) PMID:15511641; Cul3<gft2> (germline clone, maternal effect) PMID:15511641
- Fs(2)Bar: Fs(2)Bar<2> PMID:2503422; Fs(2)Bar<1> PMID:2503422; Fs(2)Bar<4> PMID:2503422; 1 more
- bun: bun<04230> (maternal effect, somatic clone) PMID:9256356; bun<rI043> PMID:10648233; bun<06903> (maternal effect, somatic clone) PMID:9256356; 1 more
- cact: cact<RN48> PMID:1783295
- gus: gus<Z409> PMID:12479811
- spn-E: spn-E<1> PMID:17199040; spn-E<hls-03987>; spn-E<167R33> PMID:9718674; 1 more
- Hmr: Hmr<Df> PMID:19153254
- mus301: mus301<094> PMID:12663536
- bip: bip<653>
- slpr: slpr<BS06> (maternal effect) PMID:16888342; slpr<921> (maternal effect, somatic clone) PMID:16888342
- CycG (Cyclin G): CycG<HR7> (maternal effect) PMID:22976300; CycG<HR7> (germline clone, maternal effect) PMID:22976300
- tral: tral<KG08052> PMID:16256742; tral<1Δ1> (maternal effect) PMID:19217894
- CG33223: dec2<1> (absent) PMID:39684212; dec2<1>
- zuc: zuc<RS49> PMID:17543859
- Nup154: Nup154<tlp1> PMID:9732281
- psq: psq<X1-36> (maternal effect) PMID:8306882; psq<02403> PMID:8306882; psq<X1-30> (maternal effect) PMID:8306882
- glob1: glob1<KG06649> PMID:27503269
- slmb: slmb<unspecified> (dorsal, somatic clone) PMID:15857915; slmb<unspecified> (somatic clone, ventral) PMID:15857915; slmb<unspecified> (somatic clone) PMID:15857915
- tld: tld<unspecified> (maternal effect, somatic clone) PMID:16781701
- enc: enc<L32> PMID:9428416; enc<R17> (maternal effect) PMID:9428416; enc<KK7> PMID:9428416; 15 more
- spn-D: spn-D<2> PMID:17199040; spn-D<2> PMID:9362456; spn-D<1> PMID:18266476; 1 more
- Fs(2)Dor: Fs(2)Dor<1> PMID:2503422
- ens: ens<ΔC> PMID:19081075; ens<Δ3277> PMID:19081075; ens<PB> PMID:19081075; 1 more
- ttk: ttk<twp>; ttk<twp> (somatic clone) PMID:19934014; ttk<1e11> (somatic clone) PMID:19934014; 1 more
- capu (cappuccino): capu<HK3> (maternal effect) PMID:2514120; capu<HK38> PMID:1783295; capu<2> PMID:8681792; 5 more
- Atg1: Atg1<Δ3D> (somatic clone) PMID:21151027
- vret: vret<148-60> (germline clone) PMID:21831924; vret<HP36220> PMID:21863019; vret<49> PMID:21831924; 1 more
- lola (longitudinals lacking): lola<629> (germline clone) PMID:17336958
- fs(1)C3: fs(1)C3<1>
- fs(1)ne7: fs(1)ne7<a> PMID:2503424
- gl(3R)66-35: gl(3R)66-35<3R-66-35> (germline clone, maternal effect); gl(3R)66-35<3R-66-35> (germline clone, maternal effect) PMID:15166158
- fs(1)ne1: fs(1)ne1<c> PMID:2503424; fs(1)ne1<a> PMID:2503424; fs(1)ne1<d> PMID:2503424; 1 more
- l(2)gd1 (lethal (2) giant discs 1): l(2)gd1<1> PMID:2016052; l(2)gd1<d3> (germline clone) PMID:2016052; l(2)gd1<d3> PMID:2016052
- Fs(3)Ven: Fs(3)Ven<1> PMID:2499514
- Upf2: Upf2<25G> PMID:21317294; Upf2<14J> (germline clone) PMID:21317294
- Fs(2)Bil: Fs(2)Bil<1> PMID:2503422
- E(To)9: E(To)9<9> PMID:11454766
- fs(2)mel3: fs(2)mel3<3> (maternal effect); fs(2)mel3<1> (maternal effect); fs(2)mel3<2> (maternal effect)
- chal: chal<3> PMID:1783295
- armi: armi<72.1> (maternal effect) PMID:15035984; armi<1> (maternal effect) PMID:15035985; armi<72.1> (maternal effect) PMID:15035985; 1 more
- Orc4: Orc4<Y162C> PMID:31818869
- Pen: Pen<D14> PMID:12019231; Pen<D14> PMID:12435357
- 3R-69-15: 3R-69-15<3R-69-15> (germline clone, non-rescuable maternal effect); 3R-69-15<3R-69-15> (germline clone, maternal effect) PMID:15166158
- Sec5 (Secretory 5): Sec5<E13> (germline clone) PMID:14681190
- vas: vas<15> PMID:9521910; vas<PH165> PMID:15280213; vas<PH165> PMID:9521895; 3 more
- Atg13: Atg13<Δ81> (somatic clone) PMID:21151027
- Cad74A: Cad74A<38A> PMID:18708045
- Bx (Beadex): Bx<7> PMID:29580687
- Ubqn: Ubqn<1> PMID:30804504
- Msp300: Msp300<sz75> (germline clone, maternal effect) PMID:16337624
- lov (jim lovell): lov<66> (maternal effect) PMID:23620738
- Catsup: Catsup<fs1> PMID:10471719; Catsup<1> (germline clone) PMID:10471719
- sn: sn<unspecified> PMID:405273
- fs(1)ne12: fs(1)ne12<a> PMID:2503424
- cnc: cnc<05561> PMID:11518508; cnc<03921> PMID:11518508
- Klc: Klc<sat> (germline clone, maternal effect) PMID:24531791
- sax: sax<5> PMID:8625842; sax<4> (germline clone) PMID:8625842; sax<5> (germline clone) PMID:8625842
- sktl: sktl<2.3> (germline clone, maternal effect) PMID:18948416; sktl<Δ15> PMID:9832529
- Syp: Syp<e00286> (germline clone) PMID:23213441
- mir-184: mir-184<Δ> (maternal effect) PMID:19619497
- lic (licorne): lic<G24> PMID:10364162; lic<H6> PMID:10364162; lic<H6> (germline clone) PMID:10364162; 1 more
- DCTN2-p50: DCTN2-p50<hs.PD> PMID:12477386
- vnc: vnc<14> (maternal effect) PMID:20882681
- spn-F: spn-F<1> PMID:16540510; spn-F<1>; spn-F<2> PMID:16540510
- Ykt6: Ykt6<C> (germline clone) PMID:34856414; Ykt6<C> (decreased number, germline clone) PMID:34856414
- dnc: Pde4<dnc-M14> PMID:11319866
- mxc: mxc<M1> PMID:28306023; mxc<G9> PMID:28306023; mxc<22a-6> PMID:28306023; 2 more
- fs(1)de16 (female sterile (1) defective eggs 16): fs(1)de16<a> PMID:2503424
- br: br<npr-fs> PMID:1291155; br<npr-fs> PMID:9409680; br<npr-fs> PMID:2503424; 8 more
- hup: hup<1> PMID:9504923; hup<2>; hup<3>
- pnt: pnt<Δ88> (maternal effect, somatic clone) PMID:19641015; pnt<Δ88> (maternal effect, somatic clone) PMID:19641013; pnt<Δ88> (maternal effect, somatic clone) PMID:9012496; 3 more
- fs(1)de6: fs(1)de6<a> PMID:2503424
- tondo: tondo<1> PMID:7896133
- fs(1)de8: fs(1)de8<a> PMID:2503424
- l(1)19Fb (lethal (1) 19Fb): l(1)19Fb<4> (germline clone) PMID:2499512
- dpp: dpp<hr56> (heat sensitive) PMID:8625842; dpp<e87> (heat sensitive) PMID:8625842; dpp<d6> PMID:11472834; 4 more

Identifier: FBbt:00000046
Synonyms: chorionic appendage
Parent terms: is a chorionic specialization
